Set: Heart (part 5 of 5)
Species: Homo sapiens
Database: Enrichr library Jensen TISSUES
Set type: genes or proteins expressed in a tissue or cell type
Resource: http://tissues.jensenlab.org/

Genes, continued:
DES, DTX4, PFDN5, WDR55, PCNT, GNB3, PSMG2, NUDT19, CIBAR2, ZC3H6, HLA-DMA, PGRMC1, NFAM1, MASP1, ARL8A, DR1, GPATCH2L, ARMC2, TERF2, ANKRD17, HERC4, FMO2, SH2D2A, CCDC146, CCNY,
BGN, POLM, HAPLN3, MCC, TEX35, RMI2, CD3D, H4C15, NR2C2AP, SLC1A4, PI4KA, SNX17, SNX16, MRPL27, BEGAIN, SPRED2, DPY19L3, COMMD4, SOD1, NDUFS3, PID1, LEMD2, H1-8, MRPL10, EIF4E2,
HNMT, OS9, STIM2, MTA2, SPCS1, GSPT1, ZFP41, COG7, PMFBP1, FSTL1, GPRIN3, ADSS1, TLR3, IQCB1, ZNF16, GNAI2, EEF2, PEX2, TRUB1, RNF7, MAP3K13, HEATR6, BRD7, PCK1, APBB1IP,
LEFTY2, ACADS, STARD7, PPP4R3B, ATOH8, FAM184B, RHBDD3, SAMM50, ZNF525, RPL27, ATP5ME, PDE1C, RASL12, SACS, LRP4, ADRA1D, LRCH2, DNAJC18, RTEL1-TNFRSF6B, LDHC, ADISSP, NKAPD1, FGFR4, RORC, GATM,
WNT2, SLC25A32, VBP1, UNC50, EXOC3, ZNF506, NOTCH3, LEPROT, DSTN, SEC61G, EEF1A1, CARHSP1, MIER1, PCYT2, NIPBL, SERPINB10, DSC3, ALKBH8, TTC39A, ZSCAN25, HEBP2, FKBP9, RARRES2, SUMO1, ASPG,
PELI2, SUMO2, ARL17B, ARHGEF40, DENND2C, TAF5L, PXDNL, IL4R, CLCN4, MYO18B, ZDHHC9, WASF3, DENND1B, PDCD4, ACSL4, SPARC, XAGE3, ARL6, PTPRG, MAP6D1, HSP90AB1, UBE4B, ZNF35, IGSF22, DENND5A,
MIER2, GOLM1, ARHGAP21, KIAA0586, GFOD1, SEPHS2, MPZL2, EPHB4, TIGD5, XCL2, PEX6, PDIK1L, CPPED1, ULK3, H2AC14, NUDT1, NEFM, CCNL1, NKAIN3, YIF1A, CRPPA, HSD17B3, EMC2, CCDC124, TLCD5,
WASHC2A, ZC3H7A, BCAN, ZNF286A, USP8, CMTM8, SEMG1, DHX29, KIF24, ZNF613, UNC119, SLFN12, CD86, NEIL1, ILRUN, PKIA, NIT1, IZUMO1, PDHA2, ZNF189, TIMMDC1, ACER3, NCF1, IFT46, TXNDC9,
RAPGEF4, KCNJ16, LGALS7, POGK, ARHGAP33, ETV1, ATAT1, ZC3H11A, DOLPP1, RNF111, ERAL1, SLN, EML3, TMEM144, ACER2, ENTPD4, DYNC2I2, PKD1L1, USP33, ZNF414, ARHGAP26, IVD, CTNND1, NPB, TPM1,
PAPSS1, PDP2, EBPL, PPIB, LIPE, PLCG1, ZNF333, ANXA2, FGD1, ATP11AUN, SNRNP27, REN, SCN2A, CCT6A, ETF1, CORO6, TRIP12, CHRM2, HNRNPH1, TOP2B, PPP1R3G, TCAIM, COL6A5, LMO7, GADD45G,
OR10G8, JAG2, MOB4, FBXO25, DNAH10, E7EML2, TSNAX, TRPC5, AHSA1, NEDD4, MPC1, PATZ1, CSNK2A2, UHMK1, ERCC8, LARS2, ACTR6, SLC12A6, TSPAN6, TDP1, GPC5, WNT10B, TMEM208, RPAP2, PRKRA,
BTAF1, RABGAP1L, KRT36, TMEM87A, STK36, LEO1, DHRS4, AMN1, KIFAP3, DCUN1D4, SEPTIN6, FAM199X, CXADR, AUP1, C3AR1, HACE1, ARL16, ECHDC1, TPRKB, NPTN, FBP2, POTEH, SLC13A4, INTS4, UBALD2,
C6orf120, CBX7, OAS1, ZNRF2, IL23R, MKKS, HOXA5, KNL1, IDH2, SKP1, MFSD6, SLC10A3, NFATC3, TMEM106C, QRSL1, KRT39, CCDC88B, PPM1L, YAF2, KLF10, SRSF10, CUX2, RCL1, CNOT11, SARNP,
SSBP3, GTF3C6, TIAL1, GLTP, MED21, CCDC51, SYS1, HHIP, NARS2, UQCC2, RFT1, PSD, LOC101060440, PIGZ, FAM180A, RTL5, GJA5, IRF2BPL, POLA2, MAGI1, ARHGAP1, MAGI3, SPMIP5, HR, CSTF2,
RPA2, TALDO1, NDUFAF5, EPHX2, PRICKLE2, DCPH1, UBE2C, NBR1, CHST10, C12orf76, PRDM9, TAMALIN, TIMM29, C2orf42, MAN2A2, NGDN, IGHV3OR16-10, KIF20B, SENP6, NTF3, CMIP, LMAN1, FBXO40, ARHGAP12, FPR1,
FBXL17, ARHGDIA, OCIAD2, POLR2H, C5orf22, SHMT1, NXF1, ZFHX3, MICU3, CCSER1, CEP104, CNGA1, RBM15, PDHX, WWOX, NHLRC3, CLTA, PAPPA, ZHX2, SCAP, SMIM20, TMOD2, TRMT112, ADAM12, SEC11C,
ANKRD20A2P, DBP, H1-5, MRGBP, CKM, DMXL1, ERCC6L2, ANKS1A, STRN4, RCBTB1, RAPH1, XCR1, ADAMTS7, BAALC, MAP1B, LDLRAD4, RNF2, C1QTNF6, HEMGN, TBC1D10A, NIPAL3, RP1, SRPRA, COL4A3, ALG10,
ZCCHC17, WDR31, GALNT8, TRAPPC14, RFC4, ENPP5, CD74, ELF1, CYP19A1, PSMD4, H4C1, ATG2B, ARRDC4, E2F6, TTC4, HSPA12A, MAMLD1, POPDC3, CDKN2AIP, GK5, ZNF24, EMC9, ULK1, GNAL, NIPSNAP2,
MAGEH1, SETD1A, RAP1GDS1, ATP13A2, CHI3L2, SIRPB2, VCAM1, SYVN1, RNF8, LMF2, SLU7, PLXNC1, SAMTOR, RUNX1, PHEX, UBB, PRR19, USP44, POTEF, HAMP, MTMR9, ARFGAP2, TSFM, TESK2, CUL4B,
MFSD1, MYH1, KDM4C, DGKD, RNF121, ZNF704, GDAP2, PRRG3, ISG20, LYG1, GPAA1, REEP1, MORF4L1, TSLIG2, VAPB, MRPL20, ACR, SMN2, TIA1, TRIM6, MRM2, R3HDML, THUMPD2, HIF3A, UROD,
BNIP2, PLAU, PHLDA2, PDK1, PPME1, ARG1, CAPN2, ANXA6, LIN28B, PCSK5, C2orf68, A4GALT, TMEM198, RIC1, SMCO1, CLDN10, ATP5MG, KREMEN1, SPINK5, RSRP1, COPE, FNDC5, CDC37, MRPL52, CCDC144A,
ATXN7L1, DDIT3, H2AC20, MAGED2, ARHGEF37, ATP12A, CREB3L3, FKBP15, MYOM2, ARHGEF26, PGBD3, CCDC141, GNPDA2, GIGYF2, TDG, BTF3, RAB5B, SGO1, ACTR2, HRH2, CMC1, ELAVL2, GPC3, ZNF213, H2BW2,
GTF2I, POSTN, PDXDC1, FAM78A, CTNNAL1, EPB41L3, LIN9, NARF, JMJD1C, CACNA1C, NEMP1, RGL1, MST1R, HABP4, SRR, HOXD9, MMS22L, LLGL1, CACNB2, PRR18, XYLT2, TIGD1, MASTL, BCL2L2, ACAA2,
CCDC7, MIF4GD, LARGE1, BAG4, FIBP, CDC20, CUTA, HEATR3, STOML1, DPAGT1, PPP2CB, SLC2A3, KRABD3, H4C8, TAS2R9, SH3BP4, SART1, TRIM3, APH1B, CD163L1, MMP15, ZZEF1, CELF3, MOCS3, IQGAP1,
RPA3, ISCA1, SULT1B1, MTFR1L, BLOC1S2, PPP1R36, LOC100996643, ACTA2, C4orf33, EIF4EBP2, KRTAP26-1, PRPS1, SRP14, MGLL, HGD, PMP22, KIAA2013, COL28A1, LETMD1, COL17A1, ZNG1F, TRPC4, P3H1, TRIP4, UQCR10,
MINK1, DNHD1, NEK10, PRDM5, SLC25A36, APOBEC3G, KCNAB1, WDR13, GSTM4, BRWD3, MRTO4, FZR1, ZNF565, AP2A1, SLX4IP, FGF21, DOP1A, HDAC6, ZNF563, ZNF852, WDR43, MED7, ZFC3H1, SECISBP2L, ZNF469,
TM9SF2, POLDIP3, MYSM1, RAB43, NRIP1, MBD4, NIPSNAP3A, H2BC11, STARD9, CGAS, SPINK4, STS, APPL2, NFIB, HABP2, IBA57, WSB2, HYOU1, MPPED1, WDFY2, BAG5, HES4, NIPA2, USP19, MMAA,
UBE2D3, RBBP7, NIPAL4, MINDY3, HID1, NOMO3, ELAC2, IL16, OR1M1, KYAT3, RFWD3, SRSF7, MRPS31, HAND1, ZCCHC24, HSPA2, NEUROD2, EFCAB5, PLP1, CD59, KRT3, WBP4, BAG3, CLEC2D, KCNN2,
MAPKAPK3, PSMC6, OR6N2, CCDC106, ARHGAP18, LSP1, TNIP1, TENT5B, ARF1, TOP3B, MYH4, ITGB1, NONO, RAC1, BTN3A1, ZNF729, KDM5A, PCED1B, SPIDR, RNASEK, NPHP1, NKX2-1, WIPI1, LAPTM4B, TMEM94,
TAF10, ZNF100, TMTC4, SLC25A42, TMEM116, TBL3, ACKR3, RGS6, DYNLT2, C5orf15, AURKC, TAX1BP1, EPX, HDAC4, LARP4, TCF21, RNASE6, HPS6, TBP, GSTCD, MACO1, PSIP1, TWIST2, PPP1R16A, GNPNAT1,
LINC01465, NEDD9, PIGU, SV2A, KCNK9, FAAP20, RPTOR, SSTR5, RUBCNL, MYL12B, SQLE, TBC1D22A, SPECC1, JOSD1, RERGL, AKAP19, DEFB124, UQCRQ, FREM2, SSH1, WDR11, HELLS, CA14, CHRNB1, IFFO1,
DUSP15, AP3S1, EVX2, CLDN12, SPPL3, ALS2CL, CDH15, RBM39, ACOX2, CIMIP2C, ECH1, SBNO1, ADAM9, CLEC18C, LACC1, GLMN, FAM168B, SFMBT1, CPLANE1, MRPL41, FAM161A, SIX4, FAM114A1, FEN1, GAS1,
ZRANB1, HERC2, LPL, MT-ND5, EIF4H, DEPTOR, FKBP1C, CAT, JPH3, PPM1D, MAP10, ZNF844, CDK14, MTFP1, MICAL2, POLR3A, TK1, GSTA5, UBE3B, CASKIN2, SETDB2, PHF11, DPY30, DPH3, FITM2,
OTUD7B, LYAR, GNPDA1, WWP1, ANO10, NMI, BOLA3, SNURF, IRAK1BP1, PTPN13, ADRA2B, SLC9A1, KLF11, SRCAP, IQUB, RPS5, MAST3, CCDC167, RPL8, ZC3HC1, FAM117B, USP31, MGMT, GLT8D1, TDO2,
ARHGAP20, L3MBTL4, PPM1H, LRRC7, NCF4, TRAPPC1, C9orf40, TNPO2, KPNA1, BCL7B, CATSPERD, TLL2, FDFT1, GYS1, GAK, LRRC40, PANK3, RRM2, LRRTM3, FHIP1A, CENPS-CORT, MYO15A, APOB, ZNF212, GLA,
CPSF3, PF4V1, NFAT5, DCAF8, MYOM3, TPRA1, ATP5MC1, KIF27, PAQR3, GOLPH3, TNFRSF6B, APOF, RCC2, TTC19, MRPL38, ARFGEF3, EXD2, TMEM92, ZNF451, ZBTB8A, MAOB, C11ORF48, WAPL, SMARCA4, TMEM63A,
FCGR1A, TMEM70, NSMCE1, WDR37, ISM1, PSRC1, RNFT1, MRPL57, PHYH, CNDP2, SLC2A4, CFHR1, SACK1H, CFAP97D1, UBAC2, VTI1B, DCTN2, MOGS, APCS, MED29, TBX18, CDC42EP5, BCHE, GBP1, OR56A3,
ZNF80, DHX34, EIF4A2, TSC22D2, PCDHGC4, CREB5, TBC1D7, JADE1, C1QL1, CIC, WSB1, ANPEP, WWC3, TSPY10, PMF1, GALNT7, G6PC3, LAIR1, CNEP1R1, C14orf132, SAMD9, APEX1, ZNF646, NXF5, TGDS,
TSPYL5, RIN3, FBXO8, HDAC2, ARHGAP4, EXOSC6, KPNA3, ZNF526, CEP128, UTP3, PHETA2, TMED6, SLC32A1, CYP4F11, JAKMIP1, NCK1, HEXA, ETS1, NALF2, AQR, NPRL3, SNX6, DGKA, ZC3H8, MEIS1,
SFT2D3, DDX49, FMNL3, PIR, STX3, DDX54, EXTL2, U2AF1, DOK7, RNF32, PRKG1, MAT2B, MLLT6, EXOSC9, KLRK1, LILRB2, FCN2, HSPA1A, OMD, MNS1, EXT2, CCNJL, FOXRED1, IRX6, F2,
ROCK1, MLF1, SLC35E2A, SGSM2, PDXK, SLC25A51, SEMA6C, KIF3C, SLC9A5, SLC1A5, ZBTB20, EGLN3, RNH1, RTN4IP1, CKAP2, LRP3, COX5B, CNR2, DRG2, ELOVL6, EHMT1, CABLES2, RGS22, CALHM5, C11orf91,
IL2RG, ACSM3, RRM1, PROSER1, MYO10, NMT2, KAZN, TTLL1, SMPX, BARD1, PRTFDC1, NRM, KDSR, TAGLN, GMFG, TCEAL5, RASD1, NOCT, SH3GL3, EAF2, ABCB4, RMP64, GUCD1, CSRP2, ITGB7,
SIRT1, ZNF219, DTWD1, DENND2D, DST, IFI27L1, CCT6B, ZCCHC4, SUGT1, ELOA3P, MEX3C, MPV17, SH3TC2, SEBOX, MROH1, LAMTOR2, MUC6, IFT57, IQCE, UPP1, RBM22, TBC1D1, EMC3, LIX1L, DNAJB9,
TAS2R19, TRPV2, DRC8, LEFTY1, STIL, SLC47A1, ATP5F1EP2, RDH11, HSPA5, IMPACT, CENPP, SH3BP5L, H3BPU6, CHD8, ZSCAN18, DRC1, SULT1A2, RPS26, NUP93, RGS2, EPC2, WDSUB1, N4BP2L1, CCDC85C, NOPCHAP1,
IMMT, PTRH1, STAU1, MYL6, IRF2, COX4I1, CARTPT, MYD88, DLX1, CHDH, TGFA, PAGR1, THOC7, IL1RAP, TIMM10, DPF3, ANXA3, HSPA4, SFXN1, VWA1, SQSTM1, EIF1AY, HEYL, TELO2, PRRC2C,
PLOD2, PDE3B, ZNF395, CDH1, RSPRY1, FBL, SEMA4F, KCTD17, DOT1L, CPA1, SLC44A1, NAPRT, LSM4, MAN1B1, SAMD4A, DTYMK, ANKRD28, ERH, CNNM4, SNRPB2, FECH, WRNIP1, FERRY3, C16orf89, ZNF250,
CLDN5, RPL3, ZMAT1, B3GAT3, Q9H3B6, ZW10, POFUT3, PGAM2, RANGAP1, ZCCHC9, ZYG11A, SERPINA7, FOLR2, HYKK, OR5K1, PFKFB2, SRSF4, POU3F2, NEK3, LATS2, PLB1, ASAP1, ZNF493, UAP1L1, DNM2,
SOX7, PPP2R5C, BMP2, PLXDC1, CSNK1G1, ETNK1, ATP6V1D, DHRS2, APOC2, TSPAN32, ADPRM, TEX264, VPS37A, SULF1, RPP25L, MT1A, RBAK, PRDM6, DAB1, GADD45GIP1, MIR9-1HG, BAG6, CTPS1, TMEM135, CNTLN,
RNF187, NUDT16, YME1L1, ERRFI1, DCLK1, HARS1, CERS2, SF3A1, CKLF, PERP, MMP19, FPR2, ZNF226, SYPL1, GRM3, ASPH, C1orf174, TMEM130, WSCD2, R3HDM4, USP7, GFRA2, H2BC18, TBCB, RAB7A,
DACT3, NDUFB10, SLC49A3, ASIP, IRX1, EDIL3, RAB20, TMLHE, ZNF75A, MCRIP2, BCL2L13, RPL23A, MKRN2, FYB2, FAM27C, ACTN4, FAM50B, DERL2, AQP12B, TEP1, AP1S2, DMXL2, UBA1, ARSG, MIEF1,
COG1, GC, CEP55, MAP2K2, MICOS10, TSKU, PGA3, JPH1, AGPAT4, SS18L1, YIPF3, IFT22, RRS1, NPAT, AFP, RCVRN, ASPHD1, RNF19B, RAC3, ZNF814, MAN2B2, HNRNPDL, NUP155, NXPH3, PRUNE1,
HMGN3, C18orf32, MCCC2, RGPD5, NUP42, CIDEC, ANKRD23, SERPINH1, OSBPL1A, KIRREL2, RPL37A, ANTKMT, CPN2, CLIP3, TMEM71, RAB14, CDH10, STAMBP, CIAO2B, ZNF491, LTF, C6orf89, SLC35A2, RBMS3, BABAM2,
RIBC2, SNX7, ZDHHC8, CHMP4A, BOLA2B, HSD17B11, PYGO1, PTBP3, CHCHD4, RGMB, VAPA, APOE, ANKRD13A, SCN3B, FAM76B, FBXL7, NNT, RNLS, HS6ST1, PGBD4, PDE4D, FLAD1, SERPINC1, MASP2, WLS,
CHID1, TMEM18, LCMT1, CCDC171, PHIP, BUD13, ADGRG6, SMIM10, BTF3L4, CEP89, AGT, COX6C, PLG, TRMT2B, CD209, ZNF442, TRRAP, ADCYAP1, VASH1, SOS1, NFATC2, RTN4RL1, GRID2, SMIM7, KDM5B,
STAM, TET1, NFKBIB, ERICH1, EEIG2, CRMP1, CD9, SNW1, CYP7A1, NEU3, UBE2L3, INO80, PSG4, ZWINT, TMC2, TMEM8B, GSK3A, KLK1, FBXO9, TEKT1, PFKFB3, SULT4A1, POLA1, NDUFS5, SMCO4,
TXNL1, TST, HMCN1, SFXN3, JUN, MYL10, IRF7, SULT1A4, ADAMTSL2, PMP2, VPS35L, CMTM1, FAM178B, GOLGA5, SPHK1, NEUROG1, SEC31B, CTDSPL2, MKI67, FBXO43, ZNF248, TRMU, MPDU1, TNS3, ANKRD1,
ZNF511, PPP1R16B, ZNF750, CDH11, KRT1, GNL3, VARS2, TMEM81, GINS1, MAML2, ASAP2, HACL1, SYNE2, GATA3, AHCY, PCMT1, DUSP14, BTK, SIPA1L3, THRSP, LPCAT3, BAZ1A, ZDHHC17, AK5, NXT1,
MAIP1, POLB, PEX14, UBE2L6, EVL, VWA7, SEC24A, MAP2K6, ZNF311, TNFRSF10B, PI4KB, PYCR3, C14orf39, ESYT2, GABRA4, CKMT2, VLDLR, COL24A1, PURB, ACOT7, FAM156A, IFT56, IGF1R, FEZ1, SLC67A2,
OXSM, SNX3, CARF, BCDIN3D, LRRC10B, MORC3, ZNF317, CEBPG, FAM133A, RIGI, ACOX3, CIITA, RHEB, SP9, NMRK2, PGM3, RABL3, SENP3, VPS4B, BCL6, PRRG1, TMEM44, CDH5, CLMN, MTERF2,
ADHFE1, THUMPD1, EFCC1, NAGPA, NUDT18, SPAG7, AP3M1, PMEPA1, SLC39A13, PECR, RUBCN, METTL4, ABCA8, SMG9, RBFOX2, ARL1, TMED8, VWF, ANGPT1, WDR33, BGLAP, GPSM1, NSD2, TTC14, PHB2,
SLC25A52, KRT85, HMGN1, CCR2, PRTN3, RAD54L, RGS7BP, ATP10B, CAPN6, PPIC, SNAP47, ARHGAP32, FAM171A2, ERO1A, DDX60, PTGIS, CPM, CWC27, CTSB, USF3, KCNRG, SNX12, DCAF5, UBR5, ZNF84,
SIAE, ERICH5, RP2, PADI2, RBMXL3, STYXL1, NPAS2, SAA2, PRKAA2, THOC3, PRDM10, ELP2, FAM9A, RSPH10B2, HBS1L, CASP9, MRPS12, SYAP1, IPMK, EVI5, PUM1, SLC75A1, TMEM9, CRK, PNRC2,
CACHD1, UBE2V2, HAGHL, KLK11, MYCBP, GFUS, DENND10, HBP1, ERBB3, LINC01590, FOXRED2, STAT3, OCSTAMP, SPDYE1, METTL9, PILRB, CEACAM19, CRCP, ATP6V1C2, ETS2, ZNF90, HRAS, PSMC2, MAP3K3, EFHC2,
SENP1, SSR4, MTUS1, PI15, FSD1L, ECD, FBRSL1, PYROXD2, XPA, OSGEP, LAMTOR4, DCAF7, B3GLCT, ZMYM1, PTPRZ1, KIF13A, CCDC82, FKBP1A, FCRL5, MAFA, PIGN, DCTN3, CERS4, FNBP4, PSMB3,
CATSPERT, SREK1IP1, AJUBA, MZT1, EPHA7, GREM1, OGFOD3, SEMA3G, CDK15, GSTP1, MPRIP, TUBA1B, CALHM2, NECTIN1, RUMY3, CA8, NUP98, PROS1, TMEM115, CIRSR, CHFR, GNAT1, CLN3, ACADM, FKBP10,
CADM3, SURF2, RAP2A, NFIL3, ACSS1, BEX2, MYO1B, CCDC85A, GPD1L, ATP5PD, DDO, LIME1, MAP3K6, HELZ2, SYT14, TXNDC11, CD177, LNPEP, PRY2, ELAVL4, SPDYA, CLSTN1, RNF41, ELL, MRPL39,
MICU2, ZSWIM7, ACO1, TCEAL6, CENPB, ZNF836, PGS1, LGI1, ERF, RMDN3, HOXD11, CCNC, NADK, ERMARD, DLL4, TMEM119, TMEM236, SPPL2A, THOP1, DUOX2, TTC9C, ARL4D, TOM1L2, NGRN, CADM4,
AIMP2, CLASRP, DHPS, FANCC, AFAP1, CREB3L1, AFF3, ASS1, SEZ6, SPTLC2, DYNC1I1, GGCT, PPP1R9A, ZMYM4, KLHL38, SFRP4, SVEP1, CAV3, PLEK, SUPT20H, MRPS35, AZI2, ATP5PF, PLEKHG6, RMND1,
ACTL6A, SULT1C4, GNG5B, ZNHIT1, HEY1, GSR, NR1I2, SIN3B, MAX, ABHD11, APOLD1, TMEM268, TPSD1, CDK10, CNOT1, ZFP57, LGALS1, SRD5A3, ADH7, COX20, PNMA1, PRR11, PPDPF, FLNB, FAM21D,
HCLS1, TUBB4B, MAP3K7CL, KCNC3, DOCK9, PCID2, TRIM14, WNT5B, TACR2, VENTX, SHISA5, COMMD8, ZNF766, HOXC13, ZNHIT3, MDC1, NECTIN2, KRT2, DIAPH2, GOLGA7, SPAG5, DIP2C, IP6K3, ENOX2, RGPD2,
TFCP2L1, VMA21, ULBP2, PRKAR1B, LAP3, LACTB, SNX33, VPS33A, PDSS2, SEMA5A, RRAD, ABCC1, SERGEF, PTGDS, ADRA2A, TNFSF8, PLEKHA3, CD48, LRRC10, ZBTB16, CLCC1, CTR9, HJURP, MOB1A, FBXL2,
CGN, RASA4, PAEP, CD8A, EML6, ELAVL3, MARVELD3, KRTCAP3, TTLL11, COL15A1, KCNG2, NAA16, ZDBF2, KLK14, IFITM1, CIRBP, PBRM1, ANGPT4, KIAA1328, TSPY4, MACIR, PPP1CC, GABRP, PIGA, SMC6,
AKR1E2, KCTD9, GABRR2, SNF8, SPOCK2, E7ENX8, POGLUT1, PLGLB1, MEGF8, PRPF38B, FBXO31, HIC1, PYHIN1, FUNDC1, CENPM, SNX14, HIGD2A, MTO1, IGSF9, CDC50B, RPL13, TCF15, IPO13, MGAT2, HDX,
FAM204A, ADAMTS18, HYI, ZNF713, TNNT2, ADCY6, RPS27, ANKRD37, EPM2AIP1, ZCCHC10, BPTF, DNAAF2, RNF115, COMMD7, CENPA, MPO, ZNF346, NEURL1B, EID2, TCP10L, C5AR1, ZNF263, ADAMTS3, RASA3, RBM34,
RCCD1, CIB2, VPS29, FER1L6, THTPA, HMX3, CDKN1C, ATMIN, RHOV, HPS5, AP1G1, SRRD, GATAD1, PTGR3, PRKCH, EIF3H, MATN1, ATP5MK, ACOT1, INTS11, ANKUB1, Q9H351, TMEM219, SNX29, COX5A,
CCN3, RIOK3, HERC1, BAX, MTIF3, CPEB2, DLG1, PLCB4, DCAKD, CHD4, AGL, KLK12, APCDD1, ACVR1, GBE1, DIPK1A, WDTC1, ZNF701, PXMP4, BLVRB, LURAP1, COG3, CDKL5, TYSND1, ZNF473,
PIM1, SH3BGR, DIRAS2, TMEM11, YTHDF2, CD2BP2, PWP1, CTTNBP2NL, ZNF689, VAMP5, SH3BGRL3, RPS11, CTSD, ABCD2, CFAP184, ZNF440, COPS5, BRWD1, MYPN, LGMN, ZNF615, CD68, APPBP2, LGALS9C, MGRN1,
RASSF8, PNPLA7, RPL32, LARP7, ANKRD13D, ZNF436, SUCLG1, TMEM214, GRAMD2B, EFNA4, MYOM1, GLRX, ZHX1, INKA2, LRRC34, RWDD2A, SF1, F10, TRIM55, AOC2, H4C4, CHSY3, FSTL3, CCDC28A, UTP14C,
CARS1, DCHS2, FHOD3, CAPG, C1D, BIN1, DNAI4, USP9Y, ADH4, TTLL6, BLZF1, RAP2B, ALDH4A1, PHC1, TCEA2, PRKD3, ADI1, SEPTIN5, ALKBH3, MGST1, IL17RA, NIFK, ZMAT2, CREG1, DAPP1,
RAB11FIP3, PPM1J, POP7, CYP8B1, ZBTB21, H3C4, VILL, EIF3CL, HBB, KIF5B, EMD, ARHGAP22, ACSL5, CARD6, TP53INP1, SLC9A9, DPYSL4, GLUD1, ZUP1, AGPAT1, RXRB, BPNT1, ALDH3B2, NFASC, MSN,
SPATS2, SCAF8, NOLC1, ARRDC3, MYL5, ORM2, PKN1, C16orf78, NUP160, DYNC2LI1, DAP3, ACAD10, RIT1, SYT11, ZNF142, PALB2, PFKM, GNPAT, ENO2, PAK1IP1, CYP2J2, MPP1, PINK1, TNRC6A, CD53,
JAGN1, TRNAU1AP, DPP8, KLHDC2, FAM111B, TCTN1, FAM234B, HERC6, MFAP2, AREL1, ANTXR1, COPS7B, RIPOR1, ZNF304, MB, DOCK6, POLR2J3, CHD1L, ZNF585A, RTTN, SNUPN, GH2, NANP, PRODH, RBPMS,
HDAC11, NSUN2, KRT27, IL1RAPL2, ACTB, FKBPL, REXO4, ROMO1, GNA14, UQCC5, AC115618, PPP1R26, PLD1, CRACDL, WARS1, RNASEK-C17orf49, ETFB, FLCN, PSMB4, MBD3L2, ELP4, PBDC1, VIM, FAM168A, SGPP1,
ADRB1, PEX11B, NABP1, FBXW2, SBF2, SF3B4, CD99, DECR1, MS4A6E, CPNE4, STK38L, TTC17, ERMAP, LAMB1, FAF2, IL6, PSME2, RBM43, IRX4, INSRR, NUDCD3, HFM1, GTPBP8, CENPBD1P, GLP1R,
RNF4, TREM1, PHLPP1, CASP2, GTF3C1, ZNF217, CISD2, COPG1, ACBD6, SRL, DAW1, FZD5, MBIP, ZNF622, PLA2G4C, KTN1-AS1, PUS10, FFAR4, TP53RK, CTSL, BLK, SEC61A2, GM2A, CUL5, NPR3,
TTBK1, PCDH12, SMAD2, ANKRD33B, NECAP2, GLIPR1, RPS27A, NT5E, GPS1, BORCS6, POC1B, ANK2, RRM2B, NCF2, ACE2, RCAN3, NEBL, MAGOHB, KRT24, CIMIP4, CDC16, WDR20, ELK3, TRAF4, GNG7,
SLC7A7, HAVCR2, FAM20A, H4C3, EIF3K, DAPK2, FBXL20, LUZP1, OGA, GNAT3, ABHD13, COX8A, RYR1, PRMT7, KIT, ARF3, TRIM8, GSDMD, CXCL1, ACSM4, ADAMTS20, METTL1, MCM5, CES4A, ORC4,
LYST, PRRG4, COQ4, HEATR9, HTR2B, FAM229B, SAAL1, TIMM10B, TFEC, TYW5, PALS1, PABIR1, SPIRE1, TLN1, TSR3, ZNF532, KCNA6, SCN1A, AMIGO1, LIMK1, PRPF18, SGSM1, RBM48, TIMM13, FIP1L1,
NDUFA3, TLCD3A, ARPC2, BCL2A1, COL6A3, FTH1, PPM1F, TRAF3, PASK, PCDHB3, MRPL9, PNCK, PPA2, PDCD6, PRIMA1, HEATR1, PABPC1L2B, TMPRSS11A, LAMB2, GMEB1, TSEN34, NINL, TGM4, SNRPA1, KCNS1,
AFG2A, CBL, CD180, NDFIP2, FSCB, PEA15, TRA2B, CX3CL1, ABCB9, AP3B1, CTNNA1, RPL35, PISD, RHBDL3, NEFH, AZGP1, ZNF671, COX16, RPL10L, MOV10, GP1BB, FXYD6, SLC20A2, ATP5IF1, AKT2,
LONRF3, CTRC, TRPC7, ZNF132, HSBP1, GMNN, SELENOO, TRIM32, IL34, GARS1, HMGCS1, GIPC2, HAUS4, ULK4, ATOH7, FASTKD2, NIP7, MYOC, CD163, DLEC1, FHIP2B, METTL2A, OTUB1, TOX2, ANKDD1A,
DMGDH, ISYNA1, SGSM3, ZFY, VPS9D1, PARS2, TSPYL1, ZNF138, GMPR, PLD2, GPBP1, EIF4E1B, GPR37, CDH2, DCTN6, FBF1, RTKN, SAT2, MED22, TMEM187, BOLA1, CAMTA1, ATP2B3, WDR87, LSG1,
RBP5, FNIP2, SRPX2, RORB, HLA-DOA, CD274, PARVB, PIK3CD-AS1, PAPOLB, H2BC9, MCU, ERBB4, C22orf46P, MAPK1IP1L, PRG4, KRT12, RIPOR2, F8, U2AF1L4, MTG1, CT45A3, ACTR3B, ADGRL3, BRCC3, RRAGC,
COL9A2, WDR82, ZNF700, LLGL2, HLA-DQA2, GCNT2, PLA2G5, CYP51A1, LRRC63, SIRT2, TERT, DIRAS3, UACA, WDR59, KLB, FSIP2, TRIM54, ZNF804B, NUDT13, OLFM1, NR2C2, MAPK12, TOMM70, COLEC12, IFIH1,
PTPN22, COTL1, CACNB1, CFAP100, STAT2, MAGEE1, CCDC157, YPEL1, PMPCB, GPR22, KANSL1, RPL24, DTNB, NHEJ1, MRPL58, KICS2, MMP14, TICRR, TMEM203, KCMF1, TLL1, ATG101, LSMEM2, CELSR1, DUS2,
TMA16, ZNF8, CARD19, NME3, DCAF4L1, ZC3H18, HLA-G, C18orf54, SRGN, ZFP69, PGM2, NCOA3, NRBP2, SFSWAP, PHLPP2, SLK, MYL3, IL6ST, ZNF547, CD4, PPIG, IGSF9B, ZNF512, RAB6B, SP8,
PPP3CB, PTPN5, CSNK2A1, ATP13A1, TUSC2, CLCN6, CYP4Z1, NKG7, CTNS, THBD, NINJ1, ATG4C, MAP1LC3B2, MCM8, PABPN1, PLAC9, MTG2, HGSNAT, IPO4, ARSB, TTLL9, TTLL4, SLC6A3, CT45A2, SPAG17,
ANP32A, FLYWCH2, STXBP3, ISLR, TDRD7, PCDHB8, C20orf96, CDKN2B, SPIRE2, EXT1, TMEM258, CPSF4, TCOF1, CCDC182, ACTR3C, FGL2, CYP4F12, RO60, KMT2C, FASN, CDYL, GAS2L3, F11R, TNFRSF14, NPM3,
GCNA, GCSH, CNOT7, FAM124A, TFE3, CDIN1, ATE1, MCUB, BID, CTNND2, LMNB2, PARD6B, C19orf44, OXTR, KDM2A, HPF1, LPCAT1, EPHA5, IFT43, TEX10, ATXN1, CASTOR1, DEF6, UBE2N, SPRTN,
LAPTM5, SPRED1, MT-ND3, DNAJC13, GLI3, RACK1, BMPR1B, JCHAIN, CENPI, USP6NL, ALX4, MED1, TFIP11, C1orf94, CPT1A, ADH5, AP1M2, GAN, LUM, IDI2, ZIC2, ADAM17, CPSF1, ITFG1, LAMP2,
GINS2, FRS2, NUP210, GTF2H3, KRT40, HM13, EEPD1, SRGAP1, MCPH1, ARHGAP35, PLEKHH3, PPP4R1, SYDE1, GPR132, B3GALT1, RPP14, EVPL, IL1R1, SP4, ANAPC7, LDB1, USP49, PCGF5, NFKBIL1, CEP152,
FOXN2, CHRNB4, PAWR, EPN1, CTNNBL1, DDI1, ESS2, ATXN10, GABBR1, HTR6, PEG3, ZNF740, GIGYF1, ILF2, S100A9, ARHGEF25, ELF2, GSC2, ARMC5, GPR87, USP36, AFG1L, TENT4A, PLEKHO2, CASTOR3P,
PTK6, ZBTB6, SQOR, NOL7, ARK2C, RB1CC1, TSLIG3A, THAP4, SKIC3, ZFYVE27, UBE2E2, ACTC1, ATAD3A, NFKBIE, ABTB1, MAPK6, ANP32E, ARFRP1, TSN, SELL, KDM6A, APOL4, NTPCR, HSPA1L, FRYL,
RPL34, DENND6A, RCBTB2, SAP18, FYN, FBXO33, ASB14, APOA1, SEH1L, LRP8, MNT, LIPT1, FGF2, KCNJ3, RRAS2, RPN2, ESPL1, IFT88, DLST, NLRX1, NUBP1, KCNA4, SLC22A9, MCRS1, CD34,
XXYLT1, MAPK10, ZNF141, OAZ1, RIMOC1, PKLR, EEF2KMT, CYTH3, DCHS1, ASL, P3H3, NCOA1, RNF6, PEBP4, C9orf57, SMPDL3A, ARMC7, SERINC5, DDX59, GRN, TMEM205, VMA22, TBPL1, PEX1, PIP,
NAE1, SEPTIN9, TUBB1, VSIG4, MUM1, FAM9B, FAM120B, CAAP1, MRPS10, AKT3, DNAJC24, OR10G7, SNAPC3, HBM, PLAAT5, CUL3, CTSA, ETFDH, FOXD2, NAA60, G6PD, ZNF609, FADS3, SVIP, EBNA1BP2,
MPV17L2, UBXN2A, MYH13, PSMD14, H4C16, KIF3A, SOWAHD, GRTP1, HMGCS2, ANKRD2, CXCL6, ZNF830, KAT14, MYL2, COX14, PHF10, ZBTB25, PSMD12, NAA25, SCGN, GTSF1L, SSR2, KAT2A, PCBP3, MEPCE,
I3L0F6, FAM86B1, ASRGL1, SREBF1, FGFR2, PGPEP1, PPP1R21, SLC16A11, MTURN, TMEM47, SYK, VGLL3, CACNA2D1, ITPKA, GATAD2A, HSD17B4, METTL5, TUB, SLIT2, RPRD1A, TIMM8A, TANGO6, IPO8, EIF3F, ATG4A,
LRBA, KPLCE, ZFYVE1, ADPRS, TMEM186, RABL2A, HBE1, ZIK1, LRRC59, IFNA1, OR1K1, NDUFAF2, SLC27A1, DCAF17, FRMPD4, RBBP6, MED12L, ENO1, ZFP36L2, ZNF182, BMI1, FBXO30, GTPBP4, C19orf12, PLCL1,
EVA1A, BCL2L12, EIF4E, ONECUT2, DHX15, MAP3K9, LMCD1, RABGAP1, TMEM126A, LTB4R, MRPS18C, FAM135B, EFCAB13, H4C11, NPPA, SPATS2L, PARP2, SDCBP, SGMS2, RETREG3, SGK2, MFSD2A, RPS29, BCAS1, STT3A,
FBXO3, EIF5A2, POTEM, MRPL4, SERPINA6, SLC22A4, CCT2, WDR77, NCDN, NDUFAF3, ARL6IP5, NHLH2, ICMT, NSFL1C, ANKRD44, PDZRN4, NAPG, MYRIP, MARK4, ALPI, MGA, ATP5F1C, SUN1, TBCD, FAM131A,
SLC38A12, NSUN7, HOXA4, ARRDC1-AS1, PLS1, GPR180, MCCD1, SBSPON, CANX, UXS1, MED17, CLIP1, GON7, FLI1, ARMCX6, CLIC4, CNOT2, SNAPC2, OR2AE1, TEAD3, APOL1, RRP7A, IL20RA
